Organism: Rattus norvegicus
Source: Gene Ontology annotations
Aspect: biological process
Evidence codes: IBA biological aspect of ancestor; IDA direct assay; IEA electronic annotation; IMP mutant phenotype; ISO sequence orthology

Genes annotated directly (6):
- Slc22a3 (solute carrier family 22 member 3): acts upstream of or within, ISO | involved in, IDA PMID:9632645; IEA; ISO
- Slc22a5 (solute carrier family 22 member 5): acts upstream of or within, ISO | involved in, IMP PMID:10454528; IDA PMID:10636865; IDA PMID:12644265; IDA PMID:17616214; 2 more
- Slc22a4 (solute carrier family 22 member 4): acts upstream of or within, ISO | involved in, IDA PMID:10825452; IDA PMID:17616214; IBA; IEA; 1 more
- Slc22a2 (solute carrier family 22 member 2): involved in, IDA PMID:9808712
- Slc22a8 (solute carrier family 22 member 8): involved in, IDA PMID:17616214; IEA
- Slc22a1 (solute carrier family 22 member 1): involved in, IDA PMID:17616214; IDA PMID:9776363; IDA PMID:9808712; IEA; 1 more

Further genes annotated to more specific terms (16):
- Pdzk1 (PDZ domain containing 1)
- Slc16a9 (solute carrier family 16, member 9)
- Slc22a15 (solute carrier family 22, member 15)
- Slc22a16 (solute carrier family 22 member 16)
- Slc22a21 (solute carrier family 22 (organic cation transporter), member 21)
- Slc25a19 (solute carrier family 25 member 19)
- Slc25a19l1 (solute carrier family 25 member 19 like 1)
- Slc25a20 (solute carrier family 25 member 20)
- Slc25a29 (solute carrier family 25 member 29)
- Slc38a2 (solute carrier family 38, member 2)
- Slc44a4 (solute carrier family 44, member 4)
- Slc6a12 (solute carrier family 6 member 12)
- Slc6a14 (solute carrier family 6 member 14)
- Slc6a20a (solute carrier family 6 member 20a)
- Slc6a20b (solute carrier family 6 member 20b)
- Slc7a6 (solute carrier family 7 member 6)

GO term: quaternary ammonium group transport
The directed movement into, out of or within a cell, or between cells, by means of some agent such as a transporter or pore of quaternary ammonium compounds, any compound that can be regarded as derived from ammonium hydroxide or an ammonium salt by replacement of all four hydrogen atoms of the NH4+ ion by organic groups.
Identifier: GO:0015697
Synonyms: quaternary amine transport; quaternary ammonium compound transport
Parent terms: is a nitrogen compound transport
Child terms with annotated genes: amino-acid betaine transport (15); thiamine pyrophosphate transmembrane transport (3); O-acyl-L-carnitine transmembrane transport (3)
